Organism: Gallus gallus
Source: Gene Ontology annotations
Aspect: molecular function
Evidence codes: IEA electronic annotation

Genes annotated directly (1):
- PSMA4 (proteasome subunit alpha 4): enables, IEA

GO term: hydroxylysine kinase activity
Catalysis of the reaction: erythro-5-hydroxy-L-lysine + GTP = 5-phosphonooxy-L-lysine + GDP + 2 H+.
Identifier: GO:0047992
Parent terms: is a phosphotransferase activity, alcohol group as acceptor; is a amino acid kinase activity
